blind uterus
Mus musculus, Mouse Genome Informatics, Mammalian Phenotype annotations of single-gene genotypes

presence of a female muscular organ of gestation that ends in a blind segment or sac and does not communicate with the cervix or vagina

Identifier: MP:0009084
Synonyms: blind metra; blind uterine body; blind-ended uterus
Parent terms: is a abnormal uterus morphology

Genes whose perturbation gives this phenotype (3):
- Dlg1 (discs large MAGUK scaffold protein 1): Dlg1<tm1Taki>/Dlg1<tm1Taki> PMID:17435047
- Tnfrsf11b (tumor necrosis factor receptor superfamily, member 11b (osteoprotegerin)): Tnfrsf11b<em1(IMPC)Mbp>/Tnfrsf11b<em1(IMPC)Mbp>
- Dact1 (dishevelled-binding antagonist of beta-catenin 1): Dact1<tm1Yegc>/Dact1<tm1Yegc> PMID:20145239
